Organism: Caenorhabditis elegans
Source: WormEnrichr library GO Biological Process AutoRIF
Set type: genes linked to the term through PubMed papers that mention both

Genes (42):
- aak-2 (5'-AMP-activated protein kinase catalytic subunit alpha-2)
- act-5 (Actin)
- cebp-1 (CCAAT/enhancer-binding protein homolog 1)
- cnnm-5 (Metal transporter cnnm-5)
- cua-1 (P-type Cu(+) transporter)
- daf-16 (Forkhead box protein O)
- daf-28 (uncharacterized protein)
- daf-7 (Dauer larva development regulatory growth factor daf-7)
- egl-45 (Eukaryotic translation initiation factor 3 subunit A)
- elt-2 (Transcription factor elt-2)
- elt-7 (Transcription factor elt-7)
- end-1 (GATA-type domain-containing protein)
- end-3 (GATA-type domain-containing protein)
- erm-1 (Moesin/ezrin/radixin homolog 1)
- fath-1 (Fatty acid 2-hydroxylase)
- glp-4 (Valine--tRNA ligase)
- gpdh-2 (Glycerol-3-phosphate dehydrogenase;putative glycerol-3-phosphate dehydrogenase 2)
- hlh-30 (Helix-loop-helix protein 30)
- hmp-2 (Armadillo/beta-catenin-like repeat protein;Beta-catenin-like protein hmp-2)
- ifg-1 (MIF4G domain-containing protein)
- ins-1 (Insulin-like peptide INSL5)
- ins-11 (B-chain-like peptide)
- isp-1 (Cytochrome b-c1 complex subunit Rieske, mitochondrial)
- mdl-1 (Mad-like protein 1)
- mml-1 (BHLH domain-containing protein;Protein WBSCR14 homolog)
- mxl-1 (Max-like protein 1)
- mxl-2 (Max-like protein homolog 2)
- nhr-40 (Nuclear hormone receptor family member nhr-40)
- nipi-3 (Protein nipi-3)
- pdfr-1 (Calcitonin receptor-like protein 1)
- peel-1 (uncharacterized protein)
- pha-4 (Defective pharyngeal development protein 4)
- pkc-3 (Protein kinase C-like 3)
- sec-8 (Exocyst complex component 4)
- sek-1 (Dual specificity mitogen-activated protein kinase kinase sek-1)
- skn-1 (BZIP domain-containing protein;Protein skinhead-1)
- sma-5 (Mitogen-activated protein kinase sma-5;Protein kinase domain-containing protein)
- smo-1 (Small ubiquitin-related modifier)
- sod-3 (Superoxide dismutase)
- sta-2 (Signal transducer and activator of transcription b)
- vit-6 (Vitellogenin-6)
- wts-1 (Serine/threonine-protein kinase WARTS homolog)

Set: digestive system development (GO:0055123)
